microRNA set: EP300
Species: Homo sapiens
Database: miEAA, miRTarBase mature

microRNAs (54):
hsa-let-7b-5p, hsa-miR-1238-5p, hsa-miR-129-5p, hsa-miR-1296-3p, hsa-miR-1297, hsa-miR-1305, hsa-miR-130b-5p, hsa-miR-140-5p, hsa-miR-149-5p, hsa-miR-150-5p, hsa-miR-181b-5p, hsa-miR-181d-5p, hsa-miR-182-5p, hsa-miR-193b-3p, hsa-miR-194-5p, hsa-miR-200b-3p, hsa-miR-200c-3p, hsa-miR-23b-3p, hsa-miR-25-3p, hsa-miR-26a-5p, hsa-miR-26b-5p, hsa-miR-30a-3p, hsa-miR-30c-5p, hsa-miR-3173-3p, hsa-miR-328-5p,
hsa-miR-374a-5p, hsa-miR-429, hsa-miR-4428, hsa-miR-4433b-3p, hsa-miR-4447, hsa-miR-4465, hsa-miR-4472, hsa-miR-4481, hsa-miR-4745-5p, hsa-miR-4758-5p, hsa-miR-498-5p, hsa-miR-555, hsa-miR-574-3p, hsa-miR-574-5p, hsa-miR-595, hsa-miR-615-3p, hsa-miR-6755-5p, hsa-miR-6795-5p, hsa-miR-6818-5p, hsa-miR-6835-5p, hsa-miR-6841-5p, hsa-miR-6867-5p, hsa-miR-6885-3p, hsa-miR-6885-5p, hsa-miR-6887-5p,
hsa-miR-6891-5p, hsa-miR-7109-5p, hsa-miR-9-5p, hsa-miR-92a-3p
